Organism: Canis lupus familiaris
Source: Gene Ontology annotations
Aspect: biological process
Evidence codes: IEA electronic annotation

Genes annotated directly (1):
- DHX36 (DEAH-box helicase 36): involved in, IEA

Further genes annotated to more specific terms (1):
- ZNHIT1 (zinc finger HIT-type containing 1)

GO term: positive regulation of hematopoietic progenitor cell differentiation
Any process that activates or increases the frequency, rate or extent of hematopoietic progenitor cell differentiation.
Identifier: GO:1901534
Synonyms: activation of haematopoietic progenitor cell differentiation; activation of haemopoietic progenitor cell differentiation; positive regulation of haematopoietic progenitor cell differentiation; positive regulation of haemopoietic progenitor cell differentiation; positive regulation of hemopoietic progenitor cell differentiation; up regulation of haematopoietic progenitor cell differentiation
Parent terms: is a positive regulation of cell differentiation; is a regulation of hematopoietic progenitor cell differentiation
Regulates: positively regulates hematopoietic progenitor cell differentiation
Child terms with annotated genes: positive regulation of lymphoid progenitor cell differentiation (1)
